# medullary reticular formation development

Organism: Bos taurus
Source: Gene Ontology annotations
Aspect: biological process
Evidence codes: IEA electronic annotation

The process whose specific outcome is the progression of the medullary reticular formation over time, from its formation to the mature structure. The medullary reticular formation is a series of brain nuclei located in the medulla oblongata.

Genes annotated directly (1):
- PHOX2B (paired like homeobox 2B): involved in, IEA

Identifier: GO:0021723
Parent terms: is a animal gross anatomical part developmental process; part of medulla oblongata development
